GO term: negative regulation of microglial cell migration
Species: Rattus norvegicus
Database: Gene Ontology annotations
Description: Any process that stops, prevents or reduces the frequency, rate or extent of microglial cell migration.
Identifier: GO:1904140
Synonyms: down regulation of microglial cell migration; down-regulation of microglial cell migration; downregulation of microglial cell migration
Parent terms: is a negative regulation of glial cell migration; is a regulation of microglial cell migration; is a negative regulation of macrophage migration
Regulates: negatively regulates microglial cell migration
Aspect: biological process
Evidence codes: IDA direct assay; ISO sequence orthology

Genes annotated directly (2):
- Ptger2 (prostaglandin E receptor 2): involved in, IDA PMID:18565497
- Stap1 (signal transducing adaptor family member 1): involved in, ISO
